# histone H4K5 acetyltransferase activity

Organism: Canis lupus familiaris
Source: Gene Ontology annotations
Aspect: molecular function
Evidence codes: IEA electronic annotation

Catalysis of the reaction: acetyl-CoA + histone H4 L-lysine (position 5) = CoA + histone H4 N6-acetyl-L-lysine (position 5).

Genes annotated directly (6):
- KAT8 (lysine acetyltransferase 8): contributes to, IEA
- BRPF1 (bromodomain and PHD finger containing 1): contributes to, IEA
- KAT6A (lysine acetyltransferase 6A): enables, IEA
- KAT7 (lysine acetyltransferase 7): enables, IEA
- ING3 (inhibitor of growth family member 3): enables, IEA
- BRPF3 (bromodomain and PHD finger containing 3): contributes to, IEA

Identifier: GO:0043995
Synonyms: histone acetylase activity (H4-K5 specific); histone acetyltransferase activity (H4-K5 specific); histone lysine N-acetyltransferase activity (H4-K5 specific)
Parent terms: is a histone H4 acetyltransferase activity
